15150092-Table1
Homo sapiens, Harmonizome dataset GeneSigDB Published Gene Signatures

Study: PMID:15150092
Link: http://genesigdb.org/genesigdb/signaturedetail.jsp?signatureId=15150092-Table1
Set type: PubMedID
Association: gene-PubMedID associations by PubMedID of publication reporting gene signature
Measurement: association by data aggregation

Genes (21):
- CCNA2 (cyclin A2)
- CDC6 (cell division cycle 6)
- CDC7 (cell division cycle 7)
- CDK1 (cyclin dependent kinase 1)
- CDT1 (chromatin licensing and DNA replication factor 1)
- CENPA (centromere protein A)
- CENPE (centromere protein E)
- DHFR (dihydrofolate reductase)
- E2F1 (E2F transcription factor 1)
- GMNN (geminin DNA replication inhibitor)
- KIF11 (kinesin family member 11)
- KIF23 (kinesin family member 23)
- MCM10 (minichromosome maintenance 10 replication initiation factor)
- MCM2 (minichromosome maintenance complex component 2)
- MCM5 (minichromosome maintenance complex component 5)
- PLK4 (polo like kinase 4)
- PTMS (parathymosin)
- RAD54B (RAD54 homolog B)
- RFC3 (replication factor C subunit 3)
- SMC4 (structural maintenance of chromosomes 4)
- TFDP1 (transcription factor Dp-1)
